GO term: leading edge membrane
Species: Drosophila melanogaster
Database: Gene Ontology annotations
Description: The portion of the plasma membrane surrounding the leading edge of a motile cell.
Identifier: GO:0031256
Parent terms: is a cellular anatomical structure; part of plasma membrane; part of cell leading edge
Child terms with annotated genes: lamellipodium membrane (1); ruffle membrane (2); neuron projection membrane (97)
Aspect: cellular component
Evidence codes: IDA direct assay

Genes annotated directly (3):
- dlg1 (discs large 1): located in, IDA PMID:15056617
- Fas2 (Fasciclin 2): located in, IDA PMID:15056617
- l(2)gl (lethal (2) giant larvae): located in, IDA PMID:15056617

Further genes annotated to more specific terms (100):
Or22c, dpr7, DIP-gamma, Orco, DIP-alpha, Efa6, Abi, sl, Or30a, Or85b, Or33b, DIP-kappa, Or71a, Or49b, dpr15, dpr5, Or67b, Ir8a, Or98a, Or45b, Or88a, dpr13, Or46a, Or2a, Or85c,
Or42a, dpr14, Or43b, dpr20, dpr16, Or69a, inaE, Or9a, Or85f, Or45a, Or83c, dpr6, Or65a, Or67c, dpr9, Or82a, Or67d, Ser, Or24a, Or13a, Or67a, Or85d, Or19b, Shaw, Or35a,
dpr17, Or10a, dpr2, Or74a, dpr18, dpr11, dpr19, dpr21, Or63a, Or22b, Shawl, Rdl, Or49a, Or33a, ppk26, Or65c, Or43a, Or85e, bero, dpr1, Or1a, dpr8, Or47b, Or85a, Or33c,
Grd, Or94b, dpr12, Or98b, CG8916, Or56a, ppk, dpr10, Or19a, Or94a, Or59c, Or22a, Or47a, DIP-lambda, Or59a, Or83a, Or23a, dpr4, dpr3, Ir64a, Or7a, Or92a, Or42b, Or65b, Or59b
